# Cardiac progenitor cell, Undefined

Organism: Homo sapiens
Source: CellMarker 2.0
Tissue: Undefined
Condition: normal

Marker genes (3):
- CASR (calcium sensing receptor): reported as CAR; experiment (PMID 26138986)
- KDR (kinase insert domain receptor): reported as FLK1; experiment (PMID 26138986)
- SLC8A1 (solute carrier family 8 member A1): experiment (PMID 25075536)

Papers: Isolation of contractile cardiomyocytes from human pluripotent stem-cell-derived cardiomyogenic cultures using a human NCX1-EGFP reporter. Stem cells and development 2014 (PMID 25075536) | Selective Differentiation into Hematopoietic and Cardiac Cells from Pluripotent Stem Cells Based on the Expression of Cell Surface Markers. Methods in molecular biology (Clifton, N.J.) 2015 (PMID 26138986)
